# gluconokinase activity

Organism: Macaca mulatta
Source: Gene Ontology annotations
Aspect: molecular function
Evidence codes: IBA biological aspect of ancestor; IEA electronic annotation

Catalysis of the reaction: D-gluconate + ATP = 6-phospho-D-gluconate + ADP + 2 H+.

Genes annotated directly (1):
- IDNK (IDNK gluconokinase): enables, IEA; IBA

Identifier: GO:0046316
Parent terms: is a kinase activity; is a phosphotransferase activity, alcohol group as acceptor
